Disease: alcoholic cardiomyopathy
Species: Danio rerio
Database: Alliance of Genome Resources disease annotations
Description: Disease of CARDIAC MUSCLE resulting from chronic excessive alcohol consumption. Myocardial damage can be caused by: (1) a toxic effect of alcohol; (2) malnutrition in alcoholics such as THIAMINE DEFICIENCY; or (3) toxic effect of additives in alcoholic beverages such as COBALT. This disease is usually manifested by DYSPNEA and palpitations with CARDIOMEGALY and congestive heart failure (HEART FAILURE).
Identifier: DOID:12935
Synonyms: alcohol-induced heart muscle disease; dilated cardiomyopathy secondary to alcohol
Parent terms: is a extrinsic cardiomyopathy; is a Alcohol-Related Disorders
Evidence codes: IEA electronic annotation

Associated genes (7):
- nos1 (nitric oxide synthase 1 (neuronal)): marker via orthology, IEA based on Nos1 (Rno)
- pparg (peroxisome proliferator-activated receptor gamma): marker via orthology, IEA based on Pparg (Rno)
- rxraa (retinoid X receptor, alpha a): marker via orthology, IEA based on Rxra (Rno)
- rxrab (retinoid x receptor, alpha b): marker via orthology, IEA based on Rxra (Rno)
- slc25a4 (solute carrier family 25 member 4): marker via orthology, IEA based on Slc25a4 (Rno)
- smad3a (SMAD family member 3a): marker via orthology, IEA based on Smad3 (Rno)
- smad3b (SMAD family member 3b): marker via orthology, IEA based on Smad3 (Rno)
